# Atypical teratoid/rhabdoid tumor

Organism: Homo sapiens
Source: Human Phenotype Ontology gene annotations

An aggressive malignant embryonal neoplasm arising from the central nervous system. It is composed of cells with a large eccentric nucleus, prominent nucleolus, and abundant cytoplasm. Mutations of the SMARCB1 gene or very rarely SMARCA4 (BRG1) gene are present. The vast majority of cases occur in childhood. Symptoms include lethargy, vomiting, cranial nerve palsy, headache, and hemiplegia.

Genes with this phenotype in their diseases (1):
- SMARCA4 (SWI/SNF related BAF chromatin remodeling complex subunit ATPase 4): rhabdoid tumor predisposition syndrome 2 (OMIM:613325, 1/2)

Identifier: HP:0034401
Parent terms: is a Embryonal neoplasm
